Organism: Homo sapiens
Source: Human Reference Atlas ASCT+B tables
Organ: large intestine
References: PMID:2618659; https://doi.org/10.1111/j.1440-1827.1989.tb02421.x; PMID:12969318; https://doi.org/10.1034/j.1600-065x.2003.00072.x; PMID:24997029

Gene markers (2):
COL6A1 COL6A2

Protein markers (2):
- COL6A1 (collagen type VI alpha 1 chain)
- COL6A2 (collagen type VI alpha 2 chain)

Cell type: fibroblast, large intestine
Located in: lamina propria; muscularis mucosa; submucosa; circular muscle layer; myenteric plexus of Auerbach; longitudinal muscle layer; subserosa; adventitia; fibroconnective tissue
